# paroxysmal nonkinesigenic dyskinesia 1

Organism: Mus musculus
Source: Rat Genome Database disease ontology annotations
Evidence codes: IAGP association of genotype and phenotype; ISO sequence orthology

A dystonia that is characterized by attacks of dystonic or choreathetotic movements precipitated by stress, fatigue, coffee or alcohol intake or menstruation, and has material basis in autosomal dominant inheritance of heterozygous mutation in the PNKD metallo-beta-lactamase domain containing gene on chromosome 2q35.

Genes annotated directly (1):
- Pnkd (paroxysmal nonkinesiogenic dyskinesia): IAGP from MouseDO; ISO from OMIM; ISO from ClinVar PMID:10612827; 1 more

Identifier: DOID:0090049
Synonyms: Dystonia 8; DYT8; familial paroxysmal choreoathetosis; Familial Paroxysmal Nonkinesigenic Dyskinesia; FPD1; Mount-Reback syndrome
Parent terms: is a autosomal dominant disease; is a choreatic disease; is a dystonia
